Gene list: igg
Species: Homo sapiens
Database: Harmonizome dataset GeneRIF Biological Term Annotations
Description: Anti-IgG Antibody. Immunoglobulin G antibodies are available in different forms on the market. General features: activate mammalian complements, bind to protein A or protein G. (Experimental Factor Ontology, EFO_0005030)
Set type: biological term
Association: gene-biological term associations from literature-supported statements describing functions of genes
Measurement: association by literature curation

Genes (161):
CD36, ABHD2, CALR, CD46, TLR7, HGF, IL10, MMP9, B2M, FASLG, DSC3, TBX21, DSG1, CD74, MUC16, CNTNAP2, CD24, C1QA, FCGR1A, BPI, C1S, IL21, TLR4, PDGFRA, UBE4A,
CFH, TNFSF13B, CD163, ADAMTS13, TKT, GAL, TLR3, AQP4, TNFRSF17, IGHE, ROPN1, F8, NUDCD1, LGI1, FCRL5, ADRB1, CRP, C1QC, CACNA1D, ITGB2, PRM2, FCGR2B, TNF, SFTPD, WRN,
MUSK, IGH, RHOA, MSMB, MAFB, FCGR2A, TNFRSF13B, CNP, CD40LG, TF, SSB, HLA-DRB1, MMP26, PSCA, IGES, CCR10, MBL2, IGHG3, SPN, COL4A3, HLA-A, GRB2, LEP, DSG3, APOBEC2,
CXCL13, SAA1, STAT3, CD5, CD27, SOST, MPO, APOH, CD209, CHRM3, PRL, FPR2, BIRC5, AICDA, ESR1, MMP7, EGFR, ABCC3, HSH2D, CCR9, CD79B, IL4, CCN1, IL15, C4B,
FCGR3A, VIM, C1QB, LGALS1, F2, TNNI3, HRG, SOCS3, SERPINB3, HSPD1, SLC5A5, TLR2, IL1RN, PRTN3, C1R, TRIM21, MMP3, MMP2, TNFRSF1A, LGALS3, PDGFRB, HSP90B1, COL17A1, PTGIR, SLC4A1,
INSR, C3, ST6GALNAC4, AR, GAD2, ANXA5, ADA, ITGAL, CFTR, PLG, FCER1A, FCGRT, PKM, TLR8, CP, PKP1, NEWENTRY, CD79A, PROS1, POU2F1, CXCL8, IGF1R, CANX, HOXC4, GSTM3,
MUC1, FCGR3B, PF4, SH2D1A, HSPA5, OPRM1, CDKN2A, EIF2S1, CACNA1A, IGHG1, MAPT
